Organism: Mus musculus
Source: Gene Ontology annotations
Aspect: molecular function
Evidence codes: IEA electronic annotation; ISO sequence orthology; ISS sequence or structural similarity

Genes annotated directly (2):
- Dlst (dihydrolipoamide S-succinyltransferase): enables, ISO PMID:29191460
- Kat2a (K(lysine) acetyltransferase 2A): enables, ISS; IEA; ISO

GO term: peptide glutaryltransferase activity
Catalysis of the reaction: glutaryl-CoA + L-lysyl-[protein] = CoA + H+ + N6-glutaryl-L-lysyl-[protein].
Identifier: GO:0106228
Parent terms: is a acyltransferase activity, transferring groups other than amino-acyl groups
Child terms with annotated genes: histone glutaryltransferase activity (1)
